Gene list: FENRETINIDE BOSS
Species: Homo sapiens
Database: Enrichr library DSigDB
Set type: genes related to a drug: targets, kinase assay hits, perturbation signatures and literature links
Resource: http://tanlab.ucdenver.edu/DSigDB/DSigDBv1.0/

Genes (34):
ABCA1, ALDH1A1, AR, ATXN2, CASP3, CBX1, CYP19A1, CYP3A4, DRD2, DRD3, EHMT2, ESR1, GET3, GLS, IDH1, IL1B, INS, KDM4A, KDM4E, MAPT, MDM2, MDM4, MMP9, MTOR, NFKB1,
NGFR, PLA2G7, POLR2D, PPARG, RBP4, TDP1, THPO, TNFRSF10B, TP53
